# NADPH dehydrogenase (quinone) activity

Organism: Gallus gallus
Source: Gene Ontology annotations
Aspect: molecular function
Evidence codes: IBA biological aspect of ancestor; IEA electronic annotation

Catalysis of the reaction: NADPH + H+ + a quinone = NADP+ + a quinol.

Genes annotated directly (2):
- RTN4IP1 (reticulon 4 interacting protein 1): enables, IBA; IEA
- VAT1 (vesicle amine transport 1): enables, IEA

Identifier: GO:0008753
Parent terms: is a NAD(P)H dehydrogenase (quinone) activity; is a NADPH dehydrogenase activity
